# heme oxygenase (decyclizing) activity

Organism: Arabidopsis thaliana
Source: Gene Ontology annotations
Aspect: molecular function
Evidence codes: IDA direct assay; IEA electronic annotation; ISS sequence or structural similarity

Catalysis of the reaction: heme b + 3 O2 + 3 reduced [NADPH-hemoprotein reductase] = biliverdin + CO + Fe2+ + H+ + 3 H2O + 3 oxidized [NADPH-hemoprotein reductase].

Genes annotated directly (6):
- ATPXG2 (PEROXYGENASE 2): enables, IDA PMID:16956885
- ATS1: enables, IDA PMID:16956885
- HO2 (heme oxygenase 2): enables, ISS PMID:11402195
- HO3 (heme oxygenase 3): enables, IDA PMID:16428602; IDA PMID:19860740; IEA
- HO4 (heme oxygenase 4): enables, IDA PMID:16428602; IDA PMID:19860740; IEA
- TED4 (Plant heme oxygenase (decyclizing) family protein): enables, IDA PMID:16428602; IDA PMID:19860740; IEA

Shown not to apply (1):
- HO2 : enables, IDA PMID:16428602

Identifier: GO:0004392
Synonyms: haem oxygenase (decyclizing) activity
Parent terms: is a oxidoreductase activity, acting on paired donors, with incorporation or reduction of molecular oxygen, reduced flavin or flavoprotein as one donor, and incorporation of one atom of oxygen
